microRNA set: Scavenging of heme from plasma
Species: Homo sapiens
Database: miEAA, miRPathDB Reactome mature

microRNAs (1):
- hsa-miR-335-5p
